# Ell

Organism: Mus musculus
Source: miEAA, TransmiR Transcription factors precursor

microRNAs (5):
mmu-mir-1938 mmu-mir-6236 mmu-mir-686 mmu-mir-706 mmu-mir-7069
